microRNA set: PH domain binding (GO:0042731)
Species: Mus musculus
Database: miEAA, GO Annotations indirect mature

microRNAs (57):
- mmu-miR-324-3p
- mmu-miR-15b-5p
- mmu-miR-329-3p
- mmu-miR-27b-3p
- mmu-miR-466i-5p
- mmu-miR-759
- mmu-miR-466m-3p
- mmu-miR-503-5p
- mmu-miR-149-5p
- mmu-miR-129-5p
- mmu-miR-3102-3p
- mmu-miR-302d-3p
- mmu-miR-291a-3p
- mmu-miR-1195
- mmu-miR-709
- mmu-miR-3082-5p
- mmu-miR-16-5p
- mmu-miR-466f-3p
- mmu-miR-294-3p
- mmu-miR-497a-5p
- mmu-miR-668-3p
- mmu-miR-672-5p
- mmu-miR-3058-5p
- mmu-miR-673-5p
- mmu-miR-195a-5p
- mmu-miR-5120
- mmu-miR-804
- mmu-miR-302b-3p
- mmu-miR-340-5p
- mmu-miR-15a-5p
- mmu-miR-129-2-3p
- mmu-miR-3470b
- mmu-miR-3073a-5p
- mmu-miR-343
- mmu-miR-706
- mmu-miR-30e-5p
- mmu-miR-362-3p
- mmu-miR-3060-3p
- mmu-miR-466d-5p
- mmu-miR-466i-3p
- mmu-let-7b-5p
- mmu-miR-665-3p
- mmu-miR-302a-3p
- mmu-miR-466l-5p
- mmu-miR-3087-3p
- mmu-miR-129-1-3p
- mmu-miR-3089-5p
- mmu-miR-466k
- mmu-miR-27a-3p
- mmu-miR-872-5p
- mmu-miR-466o-3p
- mmu-miR-181a-5p
- mmu-miR-24-3p
- mmu-miR-694
- mmu-miR-1907
- mmu-miR-322-5p
- mmu-miR-295-3p
